Organism: Mus musculus
Source: MSigDB 2026.2.Mm, GO biological process

Members (57):
- Apoa5 (apolipoprotein A-V)
- Mttp (microsomal triglyceride transfer protein)
- Angptl3 (angiopoietin-like 3)
- Pcdhga3 (protocadherin gamma subfamily A, 3)
- Sh3gl2 (SH3-domain GRB2-like 2)
- Nr1h4 (nuclear receptor subfamily 1, group H, member 4)
- Apob (apolipoprotein B)
- Soat2 (sterol O-acyltransferase 2)
- Fabp2 (fatty acid binding protein 2, intestinal)
- Abcg1 (ATP binding cassette subfamily G member 1)
- Fabp1 (fatty acid binding protein 1, liver)
- Pla2g7 (phospholipase A2, group VII (platelet-activating factor acetylhydrolase, plasma))
- Angptl4 (angiopoietin-like 4)
- Apoh (apolipoprotein H)
- Abca5 (ATP-binding cassette, sub-family A member 5)
- Mfsd2a (MFSD2 lysolipid transporter A, lysophospholipid)
- Mpo (myeloperoxidase)
- Pla2g10 (phospholipase A2, group X)
- Lpcat3 (lysophosphatidylcholine acyltransferase 3)
- Pnliprp2 (pancreatic lipase-related protein 2)
- Snx9 (sorting nexin 9)
- Apoa1 (apolipoprotein A-I)
- Arf1 (ARF GTPase 1)
- Cideb (cell death-inducing DNA fragmentation factor, alpha subunit-like effector B)
- Apoc3 (apolipoprotein C-III)
- Soat1 (sterol O-acyltransferase 1)
- Scarb1 (scavenger receptor class B, member 1)
- Pnliprp1 (pancreatic lipase related protein 1)
- Gpihbp1 (GPI-anchored HDL-binding protein 1)
- Acsl3 (acyl-CoA synthetase long-chain family member 3)
- Abca1 (ATP-binding cassette, sub-family A member 1)
- Nr1h2 (nuclear receptor subfamily 1, group H, member 2)
- Lipc (lipase C, hepatic type)
- Lcat (lecithin cholesterol acyltransferase)
- Bin1 (bridging integrator 1)
- Apoc1 (apolipoprotein C-I)
- Apom (apolipoprotein M)
- Lpl (lipoprotein lipase)
- Pnlip (pancreatic lipase)
- Apoe (apolipoprotein E)
- Apoc2 (apolipoprotein C2)
- Pla2g12b (phospholipase A2, group XIIB)
- Pltp (phospholipid transfer protein)
- Fech (ferrochelatase)
- Plagl2 (pleiomorphic adenoma gene-like 2)
- Apoa2 (apolipoprotein A-II)
- Cd36 (CD36 molecule)
- Pla2g5 (phospholipase A2, group V)
- Lipg (lipase G, endothelial type)
- Pla2g2e (phospholipase A2, group IIE)
- Pla2g3 (phospholipase A2, group III)
- Ces1d (carboxylesterase 1D)
- Apoa4 (apolipoprotein A-IV)
- Dgat1 (diacylglycerol O-acyltransferase 1)
- Ppia (peptidylprolyl isomerase A)
- Ces1g (carboxylesterase 1G)
- Abca7 (ATP-binding cassette, sub-family A member 7)

Gene list: GOBP_PROTEIN_LIPID_COMPLEX_ORGANIZATION
protein-lipid complex organization
Exact source: GO:0071825
